Organism: Homo sapiens
Source: Harmonizome dataset GO Biological Process Annotations 2025
Set type: biological process
Association: gene-biological process associations from curated gene annotations
Measurement: association by literature curation

Genes (6):
NRP1, NRP2, PLXNA3, PLXNA4, SEMA3A, SEMA3F

Set: trigeminal nerve structural organization
The process that contributes to the act of creating the structural organization of the oculomotor nerve. This process pertains to the physical shaping of a rudimentary structure. The trigeminal nerve is composed of three large branches. They are the ophthalmic (V1, sensory), maxillary (V2, sensory) and mandibular (V3, motor and sensory) branches. The sensory ophthalmic branch travels through the superior orbital fissure and passes through the orbit to reach the skin of the forehead and top of the head. The maxillary nerve contains sensory branches that reach the pterygopalatine fossa via the inferior orbital fissure (face, cheek and upper teeth) and pterygopalatine canal (soft and hard palate, nasal cavity and pharynx). The motor part of the mandibular branch is distributed to the muscles of mastication, the mylohyoid muscle and the anterior belly of the digastric. The mandibular nerve also innervates the tensor veli palatini and tensor tympani muscles. The sensory part of the mandibular nerve is composed of branches that carry general sensory information from the mucous membranes of the mouth and cheek, anterior two-thirds of the tongue, lower teeth, skin of the lower jaw, side of the head and scalp and meninges of the anterior and middle cranial fossae. (Gene Ontology, GO_0021637)
Link: http://amigo.geneontology.org/amigo/term/GO:0021637
